PDX1 (pancreatic and duodenal homeobox 1)
Homo sapiens, ChEA3 tissue library, colon

Content: genes co-expressed with the factor in samples of this tissue

Co-expressed genes (300):
SLC46A1, S100G, UGT1A1, RP11-468N14.5, UGT1A5, TMPRSS15, AQP10, UGT1A3, HAPLN4, UGT2B11, GATA4, UGT2B15, UGT1A2P, HOXC11, UGT1A10, AC114812.5, MROH2A, UGT2B29P, MLN, AC114812.10, OTOP3, GIP, HNRNPA1, NPC1L1, UGT1A4,
RP11-704M14.2, RP11-468N14.7, MYRF, RP11-468N14.3, AQP2, AQP6, ZNF488, IRX5, UGT2A3, UGT2B28, CDH16, MUC6, SMIM24, LDHA, HNRNPA3, MZT1, UGT1A8, REEP6, CH507-152C13.3, ASPNAT, LCT, DNAJB3P, UGT2B7, HAO2, HOXC12,
ENPP7, WWC1, PPP3R1, BNIP3P11, LRATD2, CTSE, ERICH4, DIAPH1, BARHL2, NR0B2, FOLH1, TBX3, UGT1A6, UMOD, UGT2B27P, GAPDHP22, SLC17A3, RP11-810K23.10, SLC22A6, CTD-2005D20.1, GTF2IP6, RP11-17M15.4, TMEM183AP1, ATIC, RP11-810K23.7,
UGT2B17, RPL17P11, EPHA8, RP13-644M16.5, KCNH7, RP11-468N14.09, SCARB1, AL022345.7, MANSC4, MTND4P20, NF1P7, GLP1R, KRT37, SYT9, UGT2B10, CCDC120, SLC22A12, ANP32E, CTAG2, DTNA, RP11-536C10.20, SIGMAR1, PA2G4, RP11-810K23.9, KHK,
CIDEB, CYP2C9, UGT2B4, TFF2, C1orf105, MED15P1, KPNA3, TFDP1, SEPHS1, P4HB, YTHDF1, SMG7, UGT1A9, NF1P4, SYNCRIP, HMGB1, TM4SF4, PAX9, PTGES3, CDR2, CEACAM18, SOAT2, SMR3B, MSLN, RP5-935K16.2,
FOLH1B, OR2H5P, GPD1, HPRT1, KRTAP19-3, ZNF773, GAPDH, NANOGNBP3, ZBTB12, RP11-1021O19.2, CREB3L3, RP11-834C11.12, MORF4L2, NXPH1, RPS15AP36, SMARCD1, MTCO2P16, RP11-400G3.5, TSLIG3A, ACY3, DPY19L2P5, LA16C-60G3.8, LARP1, PGC, ZNF664,
FOXP4, NUDT5, RP11-1267H10.1, RP13-644M16.4, LGALS7, GNL3LP1, HNRNPF, KNOP1P3, FXYD4, PAICS, CYP2C19, VNN1, AC016772.4, C17orf78, RPL13AP, RP11-326C3.16, AGRN, PHGDH, IFIT1P1, RP11-501C14.7, LDHB, EIF5AL1, RP11-129B9.2, C6orf58, HOXC8,
RIMS4, AC003958.1, KRT41P, XXBAC-B444P24.10, UGT1A13P, ALDH3A1, ANXA13, KHSRP, RUMY4, GALNT6, STXBP1, PNN, LIMS1, MAGEA6, AC114776.1, LRRC63, CT45A11P, HDGF, MTATP6P16, PATL1, AC007325.2, FAM81A, NT5DC2, GPC4, AC073415.2,
TENM2, MOGS, TFF1, CS, NUDT15, HPDL, ASIC1, SUV39H1, COX7A2P1, PTGES3P4, MAPRE1, UGT2B24P, SLC35B2, PODXL2, RBP2, FNDC3CP, TPX2, NUS1, ANP32A, FBP1, ELAVL2, AC017079.3, WIF1, SCML2, SLC5A9,
ESD, HNRNPK, TOP1, ACY1, RAB38, SMC1A, NUCLEOLIN, MUC3A, TMX4, RP11-168A11.4, EIF5B, ADM2, GTF3C2, OR2H2, SLC25A22, CNOT6, APOC3, DDX1, KHDRBS1, PLK1, PSME3, CSTF2, UBAC2, RAN, SNRPB,
LIX1, CTD-2008P7.5, SLC25A24P2, FXYD6P2, COL26A1, SOX9, AC004383.3, PLEKHN1, EDC3, BCL9, PGAM1, PERM1, WDR77, PSMD5, SMIM45, KCNK16, UGT2A1, CTC-412M14.6, NECTIN2, FOXM1, EIF4G1, MYBL2, CTC-235G5.2, CLDN15, CDR2L,
ST6GALNAC4P1, TNS4, CYP2C18, RP11-216L13.21, CERS2, SLAIN1, ADA, TREH, RP11-573D15.1, YWHAE, NAA50, POLE3, DMRTA2, CDK4, RPLP0P1, CSNK2A2, TOMM34, SUPT4H1, USP14, PPM1G, DBNDD1, RP11-536C10.9, SMARCA4, PLAGL2, MCCC2
